Melkersson-Rosenthal syndrome
Homo sapiens, Alliance of Genome Resources disease annotations

An idiopathic syndrome characterized by one or more of the following; recurrent orofacial swelling, relapsing facial paralysis, and fissured tongue (lingua plicata). The onset is usually in childhood and relapses are common. Cheilitis granulomatosa is a monosymptomatic variant of this condition. (Dermatol Clin 1996 Apr;14(2):371-9; Magalini & Magalini, Dictionary of Medical Syndromes, 4th ed, p531)

Identifier: DOID:1761
Synonyms: cheilitis granulomatosa; Cheilitis Granulomatosa, Facial Neuropathy, Orofacial Edema; cheilitis granulomatosa of Mescher-Melkersson-Rosenthal; Granulomatous Cheilitis; Macrocheilia, Facial Palsy, Edema; Melkerson Rosenthal Syndrome
Parent terms: is a urticaria; is a facial nerve disease; is a cheilitis; is a syndrome
Evidence codes: IEP expression pattern

Associated genes (1):
- HLA-A (major histocompatibility complex, class I, A): marker, IEP PMID:32045706
